Gene list: MP_ABNORMAL_LONG_TERM_DEPRESSION
Species: Mus musculus
Database: MSigDB 2026.2.Mm, Mammalian Phenotype Ontology
Description: change from the normal, persistent activity-dependent decrease in synaptic efficacy between neurons, often following slow, weak stimulation of neurons
Exact source: MP:0001898

Members (81):
Plat, Myo5a, Grm1, Slc24a2, Prkacb, Vgf, Rims1, Grm2, St8sia4, Park7, Cyfip1, Ppp1r9b, Scn4b, Nr2f1, Wasf1, Kif3b, Cpeb3, Drd2, Raver1, Dagla, Nsf, Ryr3, C1ql1, Shank3, Dpysl5,
Prex1, Nlgn3, Gria2, Dgkg, Slc8a2, Srcin1, Prkar1b, Cbln1, Cnr1, Sorcs3, Gria1, Cspg5, Kif17, Tor1a, Caly, Chrm1, Fmr1, Cdk5r1, Pick1, Camk2a, Arhgef9, Efnb3, Lrrc7, Ftsj1, Foxp2,
Ube2a, Dlgap4, Akap5, Nos1, Cd247, Ptpn4, Grid2ip, Bace1, Lepr, Atad1, Ralbp1, Camk2b, Trpv1, Nrgn, Pink1, Gnaq, Wwc1, Adcy8, Camk4, Adgrb1, Grid2, Arhgef6, Spred1, Lama2, Gprasp2,
Shank2, Rarb, Grin2b, Gfap, Rbfox3, Plcb4
